Organism: Drosophila melanogaster
Source: FlyBase phenotype annotations (phenotypic class, or the anatomical structure affected)

Genes whose perturbation gives this phenotype (2):
- Dr (Drop): Dr<Δ68> PMID:9486795
- numb (numb): numb<unspecified> PMID:9739121; numb<15> PMID:16139215

Phenotype: muscle cell of abdominal 7 dorsal oblique muscle 2
Any muscle cell (FBbt:00005074) that is part of some abdominal 7 dorsal oblique muscle 2 (FBbt:00058724).
Identifier: FBbt:00000920
Synonyms: A7 DO2 cell
Parent terms: is a muscle cell of A1-7 dorsal oblique muscle 2; is a abdominal 7 dorsal oblique muscle cell; part of abdominal 7 dorsal oblique muscle 2
